Organism: Pseudomonas aeruginosa PAO1
Source: Gene Ontology annotations
Aspect: cellular component
Evidence codes: IBA biological aspect of ancestor; IEA electronic annotation

Genes annotated directly (3):
- nuoD: part of, IEA
- nuoE (NADH-quinone oxidoreductase subunit E): part of, IEA
- nuoK (NADH-quinone oxidoreductase subunit K): part of, IBA

Further genes annotated to more specific terms (10):
- nuoA2
- nuoB (NADH-quinone oxidoreductase subunit B)
- nuoF
- nuoH (NADH-quinone oxidoreductase subunit H)
- nuoI (NADH-quinone oxidoreductase subunit I)
- nuoJ (NADH-quinone oxidoreductase subunit J)
- nuoL (NADH-quinone oxidoreductase subunit L)
- nuoM (NADH-quinone oxidoreductase subunit M)
- nuoN (NADH-quinone oxidoreductase subunit N)
- PA1883 (NADH-quinone oxidoreductase subunit A)

GO term: NADH dehydrogenase complex
An integral membrane complex that possesses NADH oxidoreductase activity. The complex is one of the components of the electron transport chain. It catalyzes the transfer of a pair of electrons from NADH to a quinone.
Identifier: GO:0030964
Parent terms: is a membrane protein complex; is a oxidoreductase complex
Child terms with annotated genes: respiratory chain complex I (11)
